Relations of Homo sapiens FAM110C in curated interaction databases, through Pathway Commons

FAM110C interacts with AKT1 (IntAct/BioGRID) [PMID 19698782]; CAMK4 (IntAct/BioGRID) [PMID 32707033]; CDH1 (BioGRID) [PMID 25468996]; CIT (BioGRID) [PMID 31586073]; CSNK1D (IntAct/BioGRID) [PMID 32707033]; CSNK1E (IntAct/BioGRID) [PMID 21988832, 23455922, 32707033, 33961781]; HRAS (BioGRID) [PMID 30639242]; PDLIM7 (IntAct) [PMID 28514442]; PTPA (BioGRID) [PMID 19698782]; SHMT2 (BioGRID) [PMID 22658674]; TUBA1A (BioGRID) [PMID 19698782]; YWHAE (IntAct/BioGRID) [PMID 31980649].